# endocrine system disease

Organism: Danio rerio
Source: Alliance of Genome Resources disease annotations
Further genes annotated only to more specific terms: 2942
Evidence codes: IEA electronic annotation

A disease of anatomical entity that is located in endocrine glands which secretes a type of hormone directly into the bloodstream to regulate the body.

Associated genes (4):
- b4galt1 (beta-1,4-galactosyltransferase 1): implicated via orthology, IEA based on B4galt1 (Mmu)
- b4galt1l (DP-Gal:betaGlcNAc beta 1,4- galactosyltransferase, polypeptide 1, like): implicated via orthology, IEA based on B4galt1 (Mmu)
- pcsk1 (proprotein convertase subtilisin/kexin type 1): implicated via orthology, IEA based on Pcsk1 (Mmu)
- esr1 (estrogen receptor 1): implicated via orthology, IEA based on ESR1 (Hsa)

Identifier: DOID:28
Synonyms: diseases of endocrine system; DISORDER OF ENDOCRINE SYSTEM; endocrine disease; endocrine diseases; endocrine system diseases
Parent terms: is a disease of anatomical entity
Child terms with annotated genes: autoimmune disease of endocrine system (307); proprotein convertase 1/3 deficiency (1); alopecia, neurologic defects, and endocrinopathy syndrome (1); parathyroid gland disease (68); gonadal disease (694); pancreas disease (825); liver disease (1386); thyroid gland disease (344); pituitary gland disease (109); thymus gland disease (6); Dwarfism (168); Endocrine Gland Neoplasms (1172); Endocrine Bone Diseases (62); diabetes mellitus (1230); adrenal gland disease (96)
